GO term: 3'-tRNA processing endoribonuclease activity
Species: Caenorhabditis elegans
Database: Gene Ontology annotations
Description: Catalysis of the endonucleolytic cleavage of RNA, removing extra 3' nucleotides from tRNA precursor, generating 3' termini of tRNAs. A 3'-hydroxy group is left at the tRNA terminus and a 5'-phosphoryl group is left at the trailer molecule.
Identifier: GO:0042781
Synonyms: 3' tRNA processing endoribonuclease activity; 3' tRNase activity; tRNA 3' endonuclease activity
Parent terms: is a tRNA-specific ribonuclease activity; is a RNA endonuclease activity producing 5'-phosphomonoesters, hydrolytic mechanism
Aspect: molecular function
Evidence codes: IBA biological aspect of ancestor; IEA electronic annotation

Genes annotated directly (1):
- elac-2 (Zinc phosphodiesterase ELAC protein 2 homolog;ribonuclease Z): enables, IEA; IBA
